Organism: Saccharomyces cerevisiae S288C
Source: Gene Ontology annotations
Aspect: molecular function
Evidence codes: IBA biological aspect of ancestor; IDA direct assay

Genes annotated directly (2):
- GIS1: enables, IBA
- RPH1 (Rph1p): enables, IDA PMID:17371840; IBA

GO term: histone H3K9 demethylase activity
Catalysis of the removal of a methyl group from a modified lysine residue at position 9 of the histone H3 protein.
Identifier: GO:0032454
Synonyms: histone demethylase activity (H3-K9 specific); histone H3-K49 demethylase activity; histone H3-methyl-lysine-9 demethylase activity
Parent terms: is a histone H3 demethylase activity
